Gene list: mannosidase activity (GO:0015923)
Species: Drosophila melanogaster
Database: FlyEnrichr library GO Molecular Function 2018
Set type: genes annotated to a Gene Ontology molecular function

Genes (9):
alpha-Man-IIa alpha-Man-IIb beta-Man LManI LManII LManIII LManIV LManV LManVI
